# autophagosome membrane

Organism: Caenorhabditis elegans
Source: Gene Ontology annotations
Aspect: cellular component
Evidence codes: IBA biological aspect of ancestor; IDA direct assay; IEA electronic annotation

The lipid bilayer surrounding an autophagosome, a double-membrane-bounded vesicle in which endogenous cellular material is sequestered.

Genes annotated directly (4):
- lgg-1 (Protein lgg-1): is active in, IBA | located in, IDA PMID:24374177; IEA
- lgg-2 (Protein lgg;Protein lgg-2): is active in, IBA | located in, IDA PMID:24374177
- lgg-3 (Ubiquitin-like protein atg-12): is active in, IBA | located in, IDA PMID:24185444
- rab-30 (Ras-related protein Rab-30): located in, IEA

Genes annotated directly: is active in, IBA (5):
ZC247.1 T24H7.9 atg-16.2 ykt-6 atg-16.1

Identifier: GO:0000421
Synonyms: autophagic vacuole membrane
Parent terms: is a vacuolar membrane; part of autophagosome
